WAY-386728
Homo sapiens, Probes & Drugs

Targets (4):
- LMNA (lamin A/C): biochemical pActivity 4.65
- GFER (growth factor, augmenter of liver regeneration): biochemical pActivity 5.24
- MAPT (microtubule associated protein tau): biochemical pActivity 4.35
- RORC (RAR related orphan receptor C): biochemical pActivity 4.75
